Organism: Dictyostelium discoideum
Source: Gene Ontology annotations
Aspect: molecular function
Evidence codes: ISS sequence or structural similarity

Genes annotated directly (1):
- mecr (2-enoyl thioester reductase): enables, ISS

GO term: trans-2-enoyl-CoA reductase (NADPH) activity
Catalysis of the reaction: acyl-CoA + NADP+ = trans-2,3-dehydroacyl-CoA + NADPH + H+.
Identifier: GO:0019166
Parent terms: is a oxidoreductase activity, acting on the CH-CH group of donors, NAD or NADP as acceptor
